Gastrin/cholecystokinin type B receptor (CCKBR)
Therapeutic Target Database, successful target

Gene: CCKBR
Synonyms: Cholecystokinin-2 receptor; CCKRB; CCK2-R; CCK-BR; CCK-B receptor
Class: GPCR rhodopsin
Function: The CCK-B receptors occur throughout the central nervous system where they modulate anxiety, analgesia, arousal, and neuroleptic activity. This receptor mediates its action by association with G proteins that activate a phosphatidylinositol-calcium second messenger system. Receptor for gastrin and cholecystokinin.

Drugs by highest clinical status
Approved: Pentagastrin (agonist); Ceruletide (agonist)
Phase 3: GASTRAZOLE (antagonist)
Phase 2: TT-223 (modulator); Z 360 (modulator); S-0509 (antagonist); YF-476 (inhibitor); Itriglumide (antagonist); Dexloxiglumide (inhibitor); Spiroglumide (antagonist)
Phase 1: Demogastrin (modulator)
Discontinued in Phase 2: GV-150013 (antagonist); PD-134308 (modulator); L-365260 (modulator)
Discontinued in Phase 1: CR-2093 (modulator)
Preclinical: JNJ-26070109 (antagonist); PD-170292 (agonist); GG-8573 (antagonist)
Terminated: PD136450 (antagonist); LY288513 (antagonist); YM-022 (antagonist); AG-041R (modulator); GR-199114X (modulator); FR-208419 (modulator); IQM-95333 (inhibitor); PD-135666 (inhibitor); SNF-9007 (inhibitor)
Investigative: RPR-107836 (modulator); desulfated cholecystokinin-8 (agonist); [125I]PD142308 (antagonist); RP-72540 (modulator); PD-149164 (antagonist); RB-400 (agonist); Cholecystokinin-9 (inhibitor); PD-138917 (inhibitor); [3H]JB-93182 (antagonist); [3H]PD140376 (antagonist); [3H]PBC-264 (agonist); PBC-264 (agonist); RP-71483 (modulator); tetronothiodin (antagonist); RP-69758 (antagonist); RP73870 (antagonist); BC-264 (agonist); [125I]-BDZ2 (antagonist); PD-140547 (inhibitor); PD-138915 (inhibitor); GW-5823 (antagonist); PD-136621 (inhibitor); CCK-33 (agonist); Tetragastrin (inhibitor); Tyr-Pro-Gly-Trp-NMeNle-Asp-Phe-NH2 (inhibitor); PD-140548 (inhibitor); CI-1015 (antagonist); Asp-Tyr(OSO3H)-Met-Gly-Trp-Met-Asp-Phe (inhibitor); PD-135158 (antagonist); PD-137337 (inhibitor); TP-680 (antagonist); PD-140723 (inhibitor); PD-137342 (inhibitor); CCK-8 (agonist); PD-138916 (inhibitor); Boc-Asp-Tyr(So3-)-Nle-Gly-Trp-Asp-Phe-NH2 (inhibitor); PD-135118 (inhibitor); Tyr-D-Pro-Gly-Trp-NMeNle-Asp-Phe-NH2 (inhibitor); H-Tyr-D-Ala-Gly-Phe-NH-NH-Phe-Asp-Nle-Trp-Ac (inhibitor); Tyr-D-Nle-Gly-Trp-NMeNle-Asp-Phe-NH2 (inhibitor); H-Tyr-D-Ala-Gly-Phe-NH-NH-D-Trp-Nle-Asp-Phe-Bo (inhibitor); Tyr-D-Nle-Gly-D-Trp-Nle-Asp-Phe-NH2 (inhibitor); Tyr-Gly-Gly-Trp-NMeNle-Asp-Phe-NH2 (inhibitor); Tyr-D-Phe-Gly-Trp-NMeNle-Asp-Phe-NH2 (inhibitor); Tyr-D-Phe-Gly-Trp-Nle-Asp-Phe-NH2 (inhibitor); Tyr-D-Ala-Gly-D-Trp-Nle-Asp-Phe-NH2 (inhibitor); Tyr-D-Ala-Gly-D-Trp-NMeNle-Asp-Phe-NH2 (inhibitor); Tyr-D-Nle-Gly-Trp-Nle-Asp-Phe-NH2 (inhibitor); Tyr-D-Phe-Gly-D-Trp-Nle-Asp-Phe-NH2 (inhibitor); Tyr-D-Nle-Gly-D-Trp-NMeNle-Asp-Phe-NH2 (inhibitor); H-Tyr-D-Ala-Gly-Phe-NH-NH-Phe-Asp-Nle-D-Trp-H (inhibitor); H-Tyr-D-Ala-Gly-Phe-NH-NH-Phe-Asp-Nle-Trp-Boc (inhibitor); Tyr-D-Ala-Gly-Phe-NH-NH-Phe-Asp-NMeNle-D-Trp-Boc (inhibitor); Tyr-D-Ala-Gly-Trp-NMeNle-Asp-Phe-NH2 (inhibitor); Tyr-D-Phe-Gly-D-Trp-NMeNle-Asp-Phe-NH2 (inhibitor); Tyr-D-Ala-Gly-Trp-Nle-Asp-Phe-NH2 (inhibitor); H-Tyr-D-Ala-Gly-Phe-NH-NH-D-Trp-Nle-Asp-Phe-H (inhibitor); 4-(4-butylpiperidin-1-yl)-1-o-tolylbutan-1-one (inhibitor)
